Relations of Homo sapiens ZNF597 in curated interaction databases, through Pathway Commons

ZNF597 interacts with ACADL (BioGRID) [PMID 33961781]; ANKDD1A (BioGRID) [PMID 33961781]; CASP6 (IntAct) [PMID 32814053]; CIB3 (IntAct/BioGRID) [PMID 32296183]; DMWD (IntAct) [PMID 32814053]; DSG4 (BioGRID) [PMID 33961781]; ERH (BioGRID) [PMID 33961781]; HCFC1 (BioGRID) [PMID 33961781]; HCFC2 (BioGRID) [PMID 33961781]; HSP90AA5P (BioGRID) [PMID 33961781]; IRAK4 (IntAct/BioGRID) [PMID 32296183]; LAMP2 (IntAct) [PMID 32814053]; LMNA (IntAct) [PMID 32814053]; LRRC15 (BioGRID) [PMID 33961781]; MPHOSPH8 (IntAct/BioGRID) [PMID 26186194, 28514442, 33961781]; NSMCE1 (IntAct/BioGRID) [PMID 26186194, 28514442, 33961781]; NSMCE2 (IntAct/BioGRID) [PMID 26186194, 28514442, 33961781]; NSMCE3 (IntAct/BioGRID) [PMID 26186194, 28514442, 33961781]; NSMCE4A (IntAct/BioGRID) [PMID 26186194, 28514442, 33961781]; OPTN (IntAct) [PMID 32814053]; PPHLN1 (IntAct/BioGRID) [PMID 26186194, 28514442, 33961781]; PRPF40A (IntAct) [PMID 32814053]; RAN (IntAct) [PMID 32814053]; RNF4 (BioGRID) [PMID 29180619]; SELENBP1 (BioGRID) [PMID 33961781].
ZNF597 interacts with SMC5 (IntAct/BioGRID) [PMID 26186194, 28514442, 33961781]; SMC6 (IntAct/BioGRID) [PMID 26186194, 28514442, 33961781]; SPRED1 (IntAct) [PMID 32814053]; SYT17 (IntAct/BioGRID) [PMID 32296183]; TASOR2 (IntAct/BioGRID) [PMID 26186194, 28514442, 33961781]; TRIM55 (IntAct/BioGRID) [PMID 31391242]; TRIM63 (IntAct/BioGRID) [PMID 31391242]; ZDHHC17 (IntAct/BioGRID) [PMID 24705354].